Organism: Canis lupus familiaris
Source: Gene Ontology annotations
Aspect: cellular component
Evidence codes: IBA biological aspect of ancestor; IEA electronic annotation

Genes annotated directly (3):
- BIK (BCL2 interacting killer): part of, IBA
- MCL1 (MCL1 apoptosis regulator, BCL2 family member): part of, IEA
- PMAIP1 (phorbol-12-myristate-13-acetate-induced protein 1): part of, IEA

Further genes annotated to more specific terms (3):
- BAK1 (BCL2 antagonist/killer 1)
- BCL2L11 (BCL2 like 11)
- BCL2 (BCL2 apoptosis regulator)

GO term: Bcl-2 family protein complex
A protein complex that consists of members of the Bcl-2 family of anti- and proapoptotic regulators. Bcl-2 proteins respond to cues from various forms of intracellular stress, such as DNA damage or cytokine deprivation, and interact with opposing family members to determine whether or not the caspase proteolytic cascade should be unleashed.
Identifier: GO:0097136
Parent terms: is a protein-containing complex
Child terms with annotated genes: BAD-BCL-2 complex (1); BIM-BCL-2 complex (1); BAK complex (1); BCL-2 complex (1)
